Organism: Homo sapiens
Source: Enrichr library DisGeNET
Set type: genes associated with a disease
Resource: https://www.disgenet.org

Genes (35):
- ESR2 (estrogen receptor 2)
- TBK1 (TANK binding kinase 1)
- AKR1B1 (aldo-keto reductase family 1 member B)
- HK2 (hexokinase 2)
- CDKN2B-AS1 (CDKN2B and CDKN2A antisense cis and trans regulatory RNA 1)
- NOS3 (nitric oxide synthase 3)
- GLC1B (glaucoma 1, open angle, B (adult-onset))
- SIX1 (SIX homeobox 1)
- TMEM263 (transmembrane protein 263)
- SOD1 (superoxide dismutase 1)
- TMTC2 (transmembrane O-mannosyltransferase targeting cadherins 2)
- ATOH7 (atonal bHLH transcription factor 7)
- APOE (apolipoprotein E)
- OPTC (opticin)
- SRBD1 (S1 RNA binding domain 1)
- OPA1 (OPA1 mitochondrial dynamin like GTPase)
- ELOVL5 (ELOVL fatty acid elongase 5)
- NCK2 (NCK adaptor protein 2)
- REN (renin)
- CDKN2B (cyclin dependent kinase inhibitor 2B)
- PLXDC2 (plexin domain containing 2)
- OPTN (optineurin)
- SIX6 (SIX homeobox 6)
- SLC1A1 (solute carrier family 1 member 1)
- DCLK1 (doublecortin like kinase 1)
- CHEK2 (checkpoint kinase 2)
- MYOC (myocilin)
- TLR4 (toll like receptor 4)
- TP53 (tumor protein p53)
- SLC1A3 (solute carrier family 1 member 3)
- RPGRIP1 (RPGR interacting protein 1)
- DOCK3 (dedicator of cytokinesis 3)
- GLC1P (glaucoma 1, open angle, P)
- AGTR2 (angiotensin II receptor type 2)
- HSPD1 (heat shock protein family D (Hsp60) member 1)

Gene set: Low Tension Glaucoma
